Organism: Homo sapiens
Source: MSigDB 2026.2.Hs, GO molecular function

Members (17):
FLVCR1, FLVCR2, SLC22A1, SLC22A2, SLC22A3, SLC25A48, SLC35F2, SLC35F3, SLC35F4, SLC35F5, SLC35G4, SLC44A1, SLC44A2, SLC44A3, SLC44A4, SLC44A5, SLC5A7

Gene list: GOMF_CHOLINE_TRANSMEMBRANE_TRANSPORTER_ACTIVITY
choline transmembrane transporter activity
Exact source: GO:0015220
